withdrawal disorder
Danio rerio, Alliance of Genome Resources disease annotations

A substance-related disorder that occurs upon the abrupt discontinuation/separation or a decrease in dosage of the intake of medications, recreational drugs, and alcohol.

Identifier: DOID:0060001
Synonyms: Drug Withdrawal Symptom; drug withdrawal symptoms; Substance Withdrawal Syndrome; Substance Withdrawal Syndromes; Withdrawal Symptom; withdrawal symptoms
Parent terms: is a substance-related disorder
Child terms with annotated genes: neonatal abstinence syndrome (8)
Evidence codes: IEA electronic annotation

Associated genes (110):
- ago2 (argonaute RISC catalytic component 2): marker via orthology, IEA based on Ago2 (Rno)
- avp (arginine vasopressin): implicated via orthology, IEA based on AVP (Hsa) | marker via orthology, IEA based on Avp (Rno)
- bdnf (brain derived neurotrophic factor): marker via orthology, IEA based on Bdnf (Rno); IEA based on BDNF (Hsa)
- bmal1a (basic helix-loop-helix ARNT like 1a): marker via orthology, IEA based on BMAL1 (Hsa)
- bmal1b (basic helix-loop-helix ARNT like 1b): marker via orthology, IEA based on BMAL1 (Hsa)
- calm1a (calmodulin 1a): implicated via orthology, IEA based on Calm1 (Rno), Calm2 (Rno), Calm3 (Rno)
- calm1b (calmodulin 1b): implicated via orthology, IEA based on Calm1 (Rno), Calm2 (Rno), Calm3 (Rno)
- calm2a (calmodulin 2a (phosphorylase kinase, delta)): implicated via orthology, IEA based on Calm1 (Rno), Calm2 (Rno), Calm3 (Rno)
- calm2b (calmodulin 2b, (phosphorylase kinase, delta)): implicated via orthology, IEA based on Calm1 (Rno), Calm2 (Rno), Calm3 (Rno)
- calm3a (calmodulin 3a (phosphorylase kinase, delta)): implicated via orthology, IEA based on Calm1 (Rno), Calm2 (Rno), Calm3 (Rno)
- calm3b (calmodulin 3b (phosphorylase kinase, delta)): implicated via orthology, IEA based on Calm1 (Rno), Calm2 (Rno), Calm3 (Rno)
- camk4 (calcium/calmodulin dependent protein kinase IV): marker via orthology, IEA based on Camk4 (Rno)
- cart2 (cocaine- and amphetamine-regulated transcript 2): marker via orthology, IEA based on Cartpt (Rno)
- ccka (cholecystokinin a): implicated via orthology, IEA based on CCK (Hsa)
- cckb (cholecystokinin b): implicated via orthology, IEA based on CCK (Hsa)
- clocka (clock circadian regulator a): marker via orthology, IEA based on CLOCK (Hsa)
- clockb (clock circadian regulator b): marker via orthology, IEA based on CLOCK (Hsa)
- cnr1 (cannabinoid receptor 1): implicated via orthology, IEA based on CNR1 (Hsa)
- comta (catechol-O-methyltransferase a): implicated via orthology, IEA based on COMT (Hsa)
- comtb (catechol-O-methyltransferase b): implicated via orthology, IEA based on COMT (Hsa)
- creb1a (cAMP responsive element binding protein 1a): implicated via orthology, IEA based on Creb1 (Rno)
- creb1b (cAMP responsive element binding protein 1b): implicated via orthology, IEA based on Creb1 (Rno)
- crhb (corticotropin releasing hormone b): marker via orthology, IEA based on Crh (Rno)
- crhbp (corticotropin releasing hormone binding protein): marker via orthology, IEA based on Crhbp (Rno)
- cry1a (cryptochrome circadian regulator 1a): marker via orthology, IEA based on CRY1 (Hsa)
- cry1b (cryptochrome circadian regulator 1b): marker via orthology, IEA based on CRY1 (Hsa)
- cry2 (cryptochrome circadian regulator 2): marker via orthology, IEA based on CRY2 (Hsa)
- cry3a (cryptochrome circadian regulator 3a): marker via orthology, IEA based on CRY1 (Hsa)
- cry3b (cryptochrome circadian regulator 3b): marker via orthology, IEA based on CRY1 (Hsa)
- cyp2y3 (cytochrome P450, family 2, subfamily Y, polypeptide 3): implicated via orthology, IEA based on CYP2C19 (Hsa)
- dbi (diazepam binding inhibitor, acyl-CoA binding protein): marker via orthology, IEA based on Dbi (Rno)
- drd1b (dopamine receptor D1b): marker via orthology, IEA based on Drd1 (Rno)
- drd4-rs (dopamine receptor D4 related sequence): implicated via orthology, IEA based on DRD4 (Hsa)
- drd4a (dopamine receptor D4a): implicated via orthology, IEA based on DRD4 (Hsa)
- drd4b (dopamine receptor D4b): implicated via orthology, IEA based on DRD4 (Hsa)
- egr1 (early growth response 1): marker via orthology, IEA based on Egr1 (Rno)
- fkbp5 (FKBP prolyl isomerase 5): implicated via orthology, IEA based on FKBP5 (Hsa)
- fmr1 (fragile X messenger ribonucleoprotein 1): marker via orthology, IEA based on Fmr1 (Rno)
- fosaa (Fos proto-oncogene, AP-1 transcription factor subunit a): marker via orthology, IEA based on Fos (Rno)
- fosab (Fos proto-oncogene, AP-1 transcription factor subunit b): marker via orthology, IEA based on Fos (Rno)
- gabra1 (gamma-aminobutyric acid type A receptor subunit alpha1): marker via orthology, IEA based on Gabra1 (Rno)
- gad1a (glutamate decarboxylase 1a): marker via orthology, IEA based on Gad1 (Rno) | implicated via orthology, IEA based on GAD1 (Hsa)
- gad1b (glutamate decarboxylase 1b): implicated via orthology, IEA based on GAD1 (Hsa) | marker via orthology, IEA based on Gad1 (Rno)
- gal (galanin and GMAP prepropeptide): marker via orthology, IEA based on Gal (Rno)
- gdnfa (glial cell derived neurotrophic factor a): marker via orthology, IEA based on Gdnf (Rno)
- gdnfb (glial cell derived neurotrophic factor b): marker via orthology, IEA based on Gdnf (Rno)
- gfra1a (gdnf family receptor alpha 1a): marker via orthology, IEA based on Gfra1 (Rno)
- gfra1b (gdnf family receptor alpha 1b): marker via orthology, IEA based on Gfra1 (Rno)
- gria1a (glutamate ionotropic receptor AMPA type subunit 1a): marker via orthology, IEA based on Gria1 (Rno) | implicated via orthology, IEA based on Gria1 (Rno)
- gria1b (glutamate ionotropic receptor AMPA type subunit 1b): marker via orthology, IEA based on Gria1 (Rno) | implicated via orthology, IEA based on Gria1 (Rno)
- grin1a (glutamate ionotropic receptor NMDA type subunit 1a): marker via orthology, IEA based on Grin1 (Rno)
- grin2aa (glutamate ionotropic receptor NMDA type subunit 2A a): marker via orthology, IEA based on Grin2a (Rno)
- grin2ba (glutamate ionotropic receptor NMDA type subunit 2B a): marker via orthology, IEA based on Grin2b (Rno)
- grin2bb (glutamate ionotropic receptor NMDA type subunit 2B b): marker via orthology, IEA based on Grin2b (Rno)
- grin2ca (glutamate receptor, ionotropic, N-methyl D-aspartate 2Ca): marker via orthology, IEA based on Grin2c (Rno)
- grin2cb (glutamate ionotropic receptor NMDA type subunit 2C b): marker via orthology, IEA based on Grin2c (Rno)
- grin2da (glutamate ionotropic receptor NMDA type subunit 2D a): marker via orthology, IEA based on Grin2d (Rno)
- grin3a (glutamate ionotropic receptor NMDA type subunit 3A): implicated via orthology, IEA based on Grin3a (Rno)
- gucy1a1 (guanylate cyclase 1 soluble subunit alpha 1): marker via orthology, IEA based on Gucy1a1 (Rno)
- gucy1b1 (guanylate cyclase 1 soluble subunit beta 1): marker via orthology, IEA based on Gucy1b1 (Rno)
- hcrt (hypocretin neuropeptide precursor): marker via orthology, IEA based on HCRT (Hsa)
- hsp90aa1.1 (heat shock protein 90 alpha family class A member 1, tandem duplicate 1): marker via orthology, IEA based on Hsp90aa1 (Rno)
- hsp90aa1.2 (heat shock protein 90 alpha family class A member 1, tandem duplicate 2): marker via orthology, IEA based on Hsp90aa1 (Rno)
- htr1aa (5-hydroxytryptamine receptor 1A a): implicated via orthology, IEA based on HTR1A (Hsa)
- htr1ab (5-hydroxytryptamine receptor 1A b): implicated via orthology, IEA based on HTR1A (Hsa)
- htr2aa (5-hydroxytryptamine receptor 2Aa): implicated via orthology, IEA based on HTR2A (Hsa), Htr2a (Rno) | marker via orthology, IEA based on Htr2a (Rno)
- htr2ab (5-hydroxytryptamine receptor 2Ab): marker via orthology, IEA based on Htr2a (Rno) | implicated via orthology, IEA based on HTR2A (Hsa), Htr2a (Rno)
- htr2cl1 (5-hydroxytryptamine (serotonin) receptor 2C, G protein-coupled-like 1): marker via orthology, IEA based on Htr2c (Rno)
- il6 (interleukin 6 (interferon, beta 2)): marker via orthology, IEA based on Il6 (Rno)
- kcnma1a (potassium calcium-activated channel subfamily M alpha 1a): implicated via orthology, IEA based on slo (Dme)
- kcnma1b (potassium calcium-activated channel subfamily M alpha 1b): implicated via orthology, IEA based on slo (Dme)
- kdm4c (lysine demethylase 4C): implicated via orthology, IEA based on KDM4C (Hsa)
- mapk1 (mitogen-activated protein kinase 1): implicated via orthology, IEA based on Mapk1 (Rno)
- mapk3 (mitogen-activated protein kinase 3): implicated via orthology, IEA based on Mapk3 (Rno)
- ngfa (nerve growth factor a (beta polypeptide)): marker via orthology, IEA based on NGF (Hsa), Ngf (Rno) | implicated via orthology, IEA based on NGF (Hsa)
- ngfb (nerve growth factor b (beta polypeptide)): marker via orthology, IEA based on NGF (Hsa), Ngf (Rno) | implicated via orthology, IEA based on NGF (Hsa)
- npy1r (neuropeptide Y receptor Y1): marker via orthology, IEA based on Npy1r (Rno)
- npy2r (neuropeptide Y receptor Y2): implicated via orthology, IEA based on NPY2R (Hsa)
- npy2rl (neuropeptide Y receptor Y2, like): implicated via orthology, IEA based on NPY2R (Hsa)
- nr3c1 (nuclear receptor subfamily 3, group C, member 1 (glucocorticoid receptor)): implicated via orthology, IEA based on NR3C1 (Hsa), Nr3c1 (Rno) | marker via orthology, IEA based on Nr3c1 (Rno)
- nr3c2 (nuclear receptor subfamily 3, group C, member 2): implicated via orthology, IEA based on Nr3c2 (Rno)
- ntrk2a (neurotrophic tyrosine kinase, receptor, type 2a): marker via orthology, IEA based on Ntrk2 (Rno)
- oprd1a (opioid receptor, delta 1a): implicated via orthology, IEA based on OPRD1 (Hsa)
- oprd1b (opioid receptor, delta 1b): implicated via orthology, IEA based on OPRD1 (Hsa), Oprd1 (Rno)
- oprk1 (opioid receptor, kappa 1): implicated via orthology, IEA based on Oprk1 (Rno)
- oprm1 (opioid receptor, mu 1): implicated via orthology, IEA based on OPRM1 (Hsa)
- oxt (oxytocin): implicated via orthology, IEA based on AVP (Hsa) | marker via orthology, IEA based on Avp (Rno)
- pdyn (prodynorphin): marker via orthology, IEA based on Pdyn (Rno)
- per1a (period circadian clock 1a): marker via orthology, IEA based on PER1 (Hsa)
- per1b (period circadian clock 1b): marker via orthology, IEA based on PER1 (Hsa)
- per2 (period circadian clock 2): marker via orthology, IEA based on PER2 (Hsa)
- pnoca (prepronociceptin a): marker via orthology, IEA based on Pnoc (Rno) | implicated via orthology, IEA based on Pnoc (Rno)
- pnocb (prepronociceptin b): marker via orthology, IEA based on Pnoc (Rno) | implicated via orthology, IEA based on Pnoc (Rno)
- pomca (proopiomelanocortin a): marker via orthology, IEA based on POMC (Hsa), Pomc (Rno)
- pomcb (proopiomelanocortin b): marker via orthology, IEA based on POMC (Hsa), Pomc (Rno)
- prkg2 (protein kinase cGMP-dependent 2): marker via orthology, IEA based on Prkg2 (Rno)
- prl (prolactin): marker via orthology, IEA based on PRL (Hsa)
- prl2 (prolactin 2): marker via orthology, IEA based on PRL (Hsa)
- si:zfos-411a11.2 (si:zfos-411a11.2): implicated via orthology, IEA based on CYP2C19 (Hsa)
- slc1a2a (solute carrier family 1 member 2a): implicated via orthology, IEA based on Slc1a2 (Rno)
- slc1a2b (solute carrier family 1 member 2b): implicated via orthology, IEA based on Slc1a2 (Rno)
- slc6a1b (solute carrier family 6 member 1b): marker via orthology, IEA based on Slc6a1 (Rno)
- tat (tyrosine aminotransferase): marker via orthology, IEA based on Tat (Rno)
- tdo2a (tryptophan 2,3-dioxygenase a): marker via orthology, IEA based on Tdo2 (Rno)
- tdo2b (tryptophan 2,3-dioxygenase b): marker via orthology, IEA based on Tdo2 (Rno)
- th (tyrosine hydroxylase): marker via orthology, IEA based on Th (Rno)
- tlr2 (toll-like receptor 2): marker via orthology, IEA based on TLR2 (Hsa)
- tnfa (tumor necrosis factor a (TNF superfamily, member 2)): marker via orthology, IEA based on Tnf (Rno)
- tph2 (tryptophan hydroxylase 2 (tryptophan 5-monooxygenase)): implicated via orthology, IEA based on TPH2 (Hsa)
- trpv1 (transient receptor potential cation channel, subfamily V, member 1): implicated via orthology, IEA based on Trpv1 (Rno)
